Organism: Mus musculus
Source: Gene Ontology annotations
Aspect: molecular function
Evidence codes: IBA biological aspect of ancestor; IDA direct assay; IEA electronic annotation; IMP mutant phenotype; ISO sequence orthology; ISS sequence or structural similarity; TAS traceable author statement

Genes annotated directly (28):
- Ywhae (tyrosine 3-monooxygenase/tryptophan 5-monooxygenase activation protein, epsilon polypeptide): enables, IDA PMID:12796778
- Ppp4r4: enables, ISO; IEA
- Ppp1r1c: enables, IEA; IBA
- Ppp1r14bl: enables, IEA
- Ppp1r11: enables, IDA PMID:9843442; ISO
- Ppp1r1b: enables, TAS PMID:10854268; IEA; IBA; ISO
- Lgals3 (lectin, galactose binding, soluble 3): enables, ISO
- Bod1 (biorientation of chromosomes in cell division 1): enables, ISO
- Tmem225 (transmembrane protein 225): enables, IDA (part of negative regulation of phosphatase activity) PMID:25605614
- Ppp1r9b: enables, ISO; IEA
- 2810408A11Rik (RIKEN cDNA 2810408A11 gene): enables, IEA
- Ppp1r2: enables, IEA; IBA
- Hsp90b1 (heat shock protein 90, beta (Grp94), member 1): enables, IEA; ISO PMID:19000834
- Ppp1r10: enables, ISO; IEA
- Cmya5 (cardiomyopathy associated 5): enables, IDA (has input Ppp3ca) PMID:21427212
- Arpp19 (cAMP-regulated phosphoprotein 19): enables, IBA; IEA; ISO
- Ppp1r1a: enables, IEA; IBA
- Prr3 (proline-rich polypeptide 3): enables, IBA
- Sirpa (signal-regulatory protein alpha): enables, IMP (occurs in macrophage; part of cellular response to lipopolysaccharide; part of negative regulation of MAPK cascade; occurs in macrophage; part of cellular response to lipopolysaccharide) PMID:17954568
- Ppp1r26: enables, IEA
- Ptn (pleiotrophin): enables, ISS; IEA; ISO
- Ppp1r17: enables, IDA PMID:9920894; IEA
- Smtnl1 (smoothelin-like 1): enables, ISO PMID:18310078
- Cabin1 (calcineurin binding protein 1): enables, ISO PMID:9655484
- Igfbp2 (insulin-like growth factor binding protein 2): enables, ISO
- Rcan1 (regulator of calcineurin 1): enables, IDA PMID:16024798
- Cip2a: enables, ISS; ISO
- Ensa (endosulfine alpha): enables, IBA

Genes annotated directly: enables, IEA; ISO (7):
Cry2, Lmtk2, Mgat5, Pabir1, Ppme1, Tiprl, Ywhab

Further genes annotated to more specific terms (10):
Ppp1r14b Tprn Ppp1r14d Pabir2 Myoz1 Ppp1r14c Ppp1r14a Ppp1r8 Pabir3 Trir

GO term: protein phosphatase inhibitor activity
Binds to and stops, prevents or reduces the activity of a protein phosphatase.
Identifier: GO:0004864
Synonyms: phosphoprotein phosphatase inhibitor activity
Parent terms: is a phosphatase inhibitor activity; is a protein phosphatase regulator activity
Child terms with annotated genes: protein serine/threonine phosphatase inhibitor activity (15)
